Organism: Xenopus laevis
Source: Alliance of Genome Resources disease annotations
Evidence codes: IEA electronic annotation

Associated genes (1):
- hras.L (HRas proto-oncogene, GTPase L homeolog): implicated via orthology, IEA based on HRAS (Hsa)

Further genes annotated to more specific terms (2):
ctnnb1.L, ctnnb1.S

Disease: hair follicle neoplasm
An uncontrolled autonomous cell-proliferation originating in a hair follicle. (HPO)
Identifier: DOID:5375
Synonyms: hair matrix neoplasm; hair matrix tumour
Parent terms: is a skin benign neoplasm
Child terms with annotated genes: pilomatrixoma (2)
